Module: M14.11
Species: Homo sapiens
Database: BloodGen3 blood transcription modules
Module aggregate: A32
Method: co-expression across 16 blood transcriptome conditions

Genes (28):
- ABI1 (abl interactor 1)
- PSME3 (proteasome activator subunit 3)
- SLK (STE20 like kinase)
- PSMD1 (proteasome 26S subunit, non-ATPase 1)
- MTMR4 (myotubularin related protein 4)
- STX6 (syntaxin 6)
- RUNDC1 (RUN domain containing 1)
- PRDM8 (PR/SET domain 8)
- CLK4 (CDC like kinase 4)
- TICAM2 (TIR domain containing adaptor molecule 2)
- FBP1 (fructose-bisphosphatase 1)
- DPP8 (dipeptidyl peptidase 8)
- SLC35E3 (solute carrier family 35 member E3)
- FHL3 (four and a half LIM domains 3)
- FBXL3 (F-box and leucine rich repeat protein 3)
- HS.130036
- MAPK8IP3 (mitogen-activated protein kinase 8 interacting protein 3)
- FEZ2 (fasciculation and elongation protein zeta 2)
- COQ2 (coenzyme Q2, polyprenyltransferase)
- HSD17B12 (hydroxysteroid 17-beta dehydrogenase 12)
- SUSD1 (sushi domain containing 1)
- PSMD12 (proteasome 26S subunit, non-ATPase 12)
- EXOC1 (exocyst complex component 1)
- SLU7 (spliceosome associated SLU7)
- BKGD (beta-keto-L-gulonate decarboxylase)
- DNASE1L1 (deoxyribonuclease 1 like 1)
- CNOT4 (CCR4-NOT transcription complex subunit 4)
- RAP1B (RAP1B, member of RAS oncogene family)
